Gene set: GOBP_ENDOTHELIAL_CELL_CELL_ADHESION
Species: Mus musculus
Database: MSigDB 2026.2.Mm, GO biological process
Description: endothelial cell-cell adhesion
Exact source: GO:0071603

Members (6):
Cyp1b1, Thbs2, Thbs3, Ccn3, Thbs1, Thbs4
